# negative regulation of viral process

Organism: Homo sapiens
Source: miEAA, miRPathDB GO Biological process mature

microRNAs (4):
- hsa-miR-203a-3p
- hsa-miR-146a-5p
- hsa-miR-4720-3p
- hsa-miR-4804-3p
